Organism: Homo sapiens
Source: Enrichr library BioPlex 2017
Set type: proteins that physically interact with the named protein or belong to its complex
Resource: http://bioplex.hms.harvard.edu/

Genes (61):
- HSD17B11 (hydroxysteroid 17-beta dehydrogenase 11)
- RDH12 (retinol dehydrogenase 12)
- TMTC4 (transmembrane O-mannosyltransferase targeting cadherins 4)
- FAM20B (FAM20B glycosaminoglycan xylosylkinase)
- PXMP2 (peroxisomal membrane protein 2)
- QPCTL (glutaminyl-peptide cyclotransferase like)
- IQGAP3 (IQ motif containing GTPase activating protein 3)
- SCCPDH (saccharopine dehydrogenase (putative))
- MOSPD2 (motile sperm domain containing 2)
- CYC1 (cytochrome c1)
- MYO5C (myosin VC)
- PEX3 (peroxisomal biogenesis factor 3)
- GALNT2 (polypeptide N-acetylgalactosaminyltransferase 2)
- HINT3 (histidine triad nucleotide binding protein 3)
- MYO5B (myosin VB)
- FAF2 (Fas associated factor family member 2)
- SIGLECL1 (SIGLEC family like 1)
- CA14 (carbonic anhydrase 14)
- ABHD12 (abhydrolase domain containing 12, lysophospholipase)
- SELENON (selenoprotein N)
- HIGD2A (HIG1 hypoxia inducible domain family member 2A)
- CD33 (CD33 molecule)
- ATP13A2 (ATPase cation transporting 13A2)
- CHSY1 (chondroitin sulfate synthase 1)
- EXT1 (exostosin glycosyltransferase 1)
- SOAT1 (sterol O-acyltransferase 1)
- EXD2 (exonuclease 3'-5' domain containing 2)
- MRPL20 (mitochondrial ribosomal protein L20)
- B3GALT6 (beta-1,3-galactosyltransferase 6)
- GALNT16 (polypeptide N-acetylgalactosaminyltransferase 16)
- MYO1D (myosin ID)
- MUL1 (mitochondrial E3 ubiquitin protein ligase 1)
- PNKD (PNKD metallo-beta-lactamase domain containing)
- MYO5A (myosin VA)
- LETMD1 (LETM1 domain containing 1)
- GLB1L2 (galactosidase beta 1 like 2)
- PLD6 (phospholipase D family member 6)
- GLCE (glucuronic acid epimerase)
- CHST7 (carbohydrate sulfotransferase 7)
- PEX16 (peroxisomal biogenesis factor 16)
- COMTD1 (catechol-O-methyltransferase domain containing 1)
- SPRING1 (SREBF pathway regulator in golgi 1)
- FAR2 (fatty acyl-CoA reductase 2)
- FAM174A (family with sequence similarity 174 member A)
- EXOG (exo/endonuclease G)
- CMSS1 (cms1 ribosomal small subunit homolog)
- EPHA1 (EPH receptor A1)
- RHOT1 (ras homolog family member T1)
- MISO1 (mitochondrial inner membrane subdomain organizer 1)
- SELENOT (selenoprotein T)
- UQCRH (ubiquinol-cytochrome c reductase hinge protein)
- MTARC2 (mitochondrial amidoxime reducing component 2)
- NAT14 (N-acetyltransferase 14 (putative))
- PTOV1 (PTOV1 extended AT-hook containing adaptor protein)
- MGAT2 (alpha-1,6-mannosyl-glycoprotein 2-beta-N-acetylglucosaminyltransferase)
- UXS1 (UDP-glucuronate decarboxylase 1)
- TTF2 (transcription termination factor 2)
- ASPM (assembly factor for spindle microtubules)
- MANEAL (mannosidase endo-alpha like)
- HS2ST1 (heparan sulfate 2-O-sulfotransferase 1)
- CENPP (centromere protein P)

Set: PEX19
